# Pax5 (paired box 5) (part 5 of 6)

Organism: Mus musculus
Source: UniBind robust binding sites
Method: ChIP-seq peaks with a well-placed motif match, within 1000 bases of a transcription start site; from most of the collection's experiments

Genes with a site, most supported first, continued:
Or4ac1-ps1, Psmc3, Gm13778, Slc39a13, Madd, Arhgap1, Zfp408, Chrm4, Large2, ENSMUSG00000085976, Syt13, Cd82, Gm13889, Api5, Prr5l, ENSMUSG00000085417, ENSMUSG00000085110, Cd44, Elf5, Gm13876, Hipk3, Bdnf, Lin7c, Ccdc34, Or4k35,
Slc12a6, Emc4, Grem1, Arhgap11a, Dph6, Gm13972, ENSMUSG00000085222, Cdin1, Gm13977, G630016G05Rik, ENSMUSG00000086328, D330050G23Rik, Spred1, Mir674, Rasgrp1, Pak6, Ankrd63, Inafm2, Knstrn, Bahd1, Chst14, ENSMUSG00000081413, Rpusd2, Rtf1, Itpka,
Zfp106, AV039307, Ttbk2, Map1a, Eif3j1, ENSMUSG00000104603, Sord, Mir147, Fahd2a, Mrps5, ENSMUSG00000089264, Nphp1, Bcl2l11, Spdye4c, Mertk, Polr1b, Ckap2l, Gm14023, Idh3b, Ebf4, Ptpra, Ubox5, Fastkd5, Spef1, Cdc25b,
Smox, Prnp, Prn, Gm14052, Chgb, Crls1, Gm14104, Mkks, Slx4ip, Gm56450, Btbd3, Ndufaf5, Esf1, Flrt3, Dstn, Rrbp1, Zfp133-ps, Smim26, Cd93, Napb, Cstdc2, Cst3, Nanp, Nsfl1c, Slc52a3,
Tcf15, Trib3, Defb23, Defb29, Hck, Dnmt3b, ENSMUSG00000079000, Bpifb4, Snta1, 1700003F12Rik, Dynlrb1, Pigu, Mir695, Acss2, Edem2, Mmp24, Mmp24os1, Eif6, Gm16098, Nfs1, Romo1, Aar2, Tgif2, 5730471H19Rik, Manbal,
ENSMUSG00000087445, Vstm2l, Tgm2, Bpi, Gm24411, Gm23925, Gm26003, Snhg17, Chd6, Gm45447, Ift52, Pkig, Ada, Kcns1, Wfdc15a, Rbpjl, Sdc4, Pigt, Ube2c, ENSMUSG00000086453, Snx21, Pltp, Slc35h1, Slc13a3, Zmynd8,
Ube2v1, Ptpn1, Ripor3, Gm14236, Pfdn4, Gm16796, Pmepa1, Pmepa1os, Ankrd60, Gnas, Prelid3b, Gm14326, Adrm1, Gata5, Nkain4, Gm14341, Zbtb46, Uckl1, Samd10, Pcmtd2, Polr3k, ENSMUSG00000088004, Fabp9, Gm37389, Zfand1,
Gm18692, Ralyl, ENSMUSG00000102215, E2f5, Tbl1xr1, Gm43672, Gm37136, Nceh1, Ghsr, Fndc3b, Tnik, Mecom, Zmat3, Pik3ca, Mfn1, Gm37640, Gnb4, ENSMUSG00000106584, Fxr1, Gm43077, Dnajc19, Mccc1, Mccc1os, Trpc3, Gm42922,
Gm5148, Ankrd50, Fat4, ENSMUSG00000092891, Hspa4l, Abhd18, 6430590A07Rik, ENSMUSG00000105297, Ndufc1, Rab33b, 5031434O11Rik, Gm38200, Maml3, Gm37465, Gm2447, Lhfpl6, Gm42901, Tsc22d2, ENSMUSG00000036381, Dhx36, Gm26850, ENSMUSG00000093416, Lekr1, Shox2, Schip1,
1110032F04Rik, Gm17641, Gm8599, Serpini1, Pdcd10, Gm25846, Golim4, Gm37256, Gm7115, Tmem154, Cd1d1, Sh2d2a, Crabp2, Slc25a44, Mir7011, Lmna, Mex3a, Syt11, ENSMUSG00000078684, Gon4l, Msto1, Krtcap2, Efna3, Pbxip1, Kcnn3,
Gm55835, Hax1, Gm19710, Slc27a3, S100a3, Tdrkh, ENSMUSG00000097515, Gm42463, Gm15264, Rfx5, Pip5k1a, Mir8099-1, Cers2, ENSMUSG00000093424, Setdb1, Mir7014, ENSMUSG00000106640, Plekho1, Sv2a, H2ac21, Gm15444, ENSMUSG00000106431, ENSMUSG00000097299, ENSMUSG00000097539, Pias3,
Rnf115, Polr3c, Bcl9, Chd1l, Gm43075, Cd2, Mab21l3, Gm43244, Csde1, Gm43066, Dclre1b, Ap4b1, Gm43064, Rsbn1, Gm24223, Rhoc, ENSMUSG00000104835, Wdr77, Atp5pb, Gm42890, Dennd2d, Kcna2, Rbm15, Kcnc4, Csf1,
Taf13, Vav3, Rtca, Rwdd3, ENSMUSG00000084674, 4930432M17Rik, Dnttip2, Gm4610, Arln, 4933405D12Rik, Synpo2, Gm42515, Ank2, Neurog2, ENSMUSG00000104888, Pitx2, Gm43697, Gm42697, Casp6, Mcub, Ostc, Lef1os1, Ints12, Gstcd, Bdh2,
Manba, Nfkb1, Gm4861, H2az1, ENSMUSG00000105676, Lamtor3, Gm43689, ENSMUSG00000105396, Rap1gds1, Bmpr1b, Gbp5, Gm43614, Clca4b, Lpar3, Ctbs, ENSMUSG00000048652, AI606473, Lhx8, ENSMUSG00000105834, Ptger3, 1810013D15Rik, Cth, Wls, ENSMUSG00000055216, Chchd7,
Gm11780, Trp53inp1, Esrp1, Gm11833, Cdh17, Tmem67, Rbm12b2, Cibar1, Decr1, Cpne3, Ttpa, Usp45, Klhl32, Rragd, 4933421O10Rik, Cnr1, Cfap206, Rigi, Aqp3, Cntfr, Arid3c, Sigmar1, Unc13b, Rusc2, Gba2,
Rgp1, Or13c7c, Ccin, Rnf38, Grhpr, Gm12566, Frmpd1, Gm12444, Galnt12, Col15a1, Stx17, Zfp189, Mrpl50, Rnf20, Nipsnap3b, Abca1, Gm25419, Gng10, Hsdl2, Slc46a2, Slc31a2, Bspry, Tmem268, Gm11403, Cntln,
Plin2, Focad, ENSMUSG00000073809, ENSMUSG00000094498, Gm13283, Gm49890, Mtap, Cdkn2b, Junos, Gm28096, Fggy, Cyp2j9, ENSMUSG00000085710, Gm12801, Mir101a, E130102H24Rik, Dnajc6, Gm12797, Slc35d1, Prkaa2, Dhcr24, Pars2, Rab3b, Mir761, ENSMUSG00000088014,
9630013D21Rik, Trabd2b, Dmbx1, Mast2, Tmem69, C530005A16Rik, Zswim5, Dynlt4, Dmap1, Slc6a9, Hyi, Elovl1, Zfp691, Gm12898, ENSMUSG00000082814, Ctps1, Gm12888, Mfsd2a, ENSMUSG00000086443, Mycl, Pou3f1, ENSMUSG00000098760, Utp11, Inpp5b, Maneal,
Gm12931, Ago4, Clspn, Zmym1, Zscan20, ENSMUSG00000087575, Hdac1, Tmem234, Eif3i, Ccdc28b, Gm12967, ENSMUSG00000099322, Nkain1, ENSMUSG00000086548, ENSMUSG00000102602, Tmem200b, Gm50475, Oprd1, ENSMUSG00000080597, ENSMUSG00000077323, Gm28872, Snora16a, Snhg12, ENSMUSG00000105911, Gm12999,
Rpa2, Themis2, Map3k6, Wdtc1, Trnp1, Kdf1, Hmgn2, Ubxn11, Runx3, 1700029M20Rik, Gale, ENSMUSG00000066178, Zbtb40, Hspg2, Ece1, Pink1, ENSMUSG00000098364, Micos10, Aldh4a1, ENSMUSG00000086159, Atp13a2, Szrd1, Arhgef19, ENSMUSG00000085395, Tmem82,
4930455G09Rik, Kazn, Zfp933, Mfn2, Plod1, ENSMUSG00000083473, Fbxo6, Srm, Casz1, Pgd, Ctnnbip1, Gm24381, ENSMUSG00000084807, Gm13070, Gm13067, Tnfrsf9, Phf13, Rpl22, Ajap1, Lrrc47, Wrap73, Ttc34, Prxl2b, Gabrd, Gnb1,
Mmp23, Ankrd65, Ccnl2, Acap3, Pusl1, Plekhn1, Gatad1, Cdk14, Cldn12, Dbf4, Slc25a40, Rundc3b, Abcb4, Elapor2, Gm15734, Napepld, Gm43566, Pus7, ENSMUSG00000086697, Gm55896, ENSMUSG00000095205, Hycc1, Slc4a2, Gbx1, Smarcd3,
Wdr86, 9530036O11Rik, Lmbr1, ENSMUSG00000097561, Mnx1, Tyms, Kcnk3, Cenpa, Cgref1, Ucn, Fndc4, Gpn1, ENSMUSG00000107142, Fosl2, ENSMUSG00000107277, Ywhah, Gm43851, Tacc3, Nat8l, Zfyve28, Cfap99, Dok7, Gm43377, Trmt44, Tada2b,
Rab28, Cd38, Gm43183, Med28, Adgra3, Gm42460, Zcchc4, Anapc4, Smim20, Tbc1d19, Pgm2, ENSMUSG00000093029, Tmem156, Klhl5, ENSMUSG00000087748, Wdr19, 9130230L23Rik, Gm26725, ENSMUSG00000082420, ENSMUSG00000085363, Atp8a1, Gm5108, Gnpda2, Zar1, 1700071G01Rik,
Cwh43, Sgcb, Gm43799, Spata18, C78283, Scfd2, Pdgfra, Cep135, Igfbp7, Epha5, Rufy3, Mob1b, Mthfd2l, Areg, Gm43039, ENSMUSG00000088949, Septin11, Gm33370, Gm33100, Tmem150c, Coq2, Ptpn13, ENSMUSG00000088474, Thoc2l, Gm26872,
Gm17304, Hfm1, Tgfbr3, Brdt, ENSMUSG00000072769, Fgfrl1, Zfp932, ENSMUSG00000097863, ENSMUSG00000081865, Galnt9, Pus1, Gm42161, 1700069L16Rik, Ficd, Gm43336, Kctd10, Ube3b, Mmab, Mvk, Tchp, Ankrd13a, 4930515G01Rik, Pop5, Coq5, Cox6a1,
ENSMUSG00000107288, Gm43275, Rbm19, Plbd2, Drc10, Naa25, Atxn2, Gm15481, Anapc7, P2rx7, Camkk2, Gm43684, Anapc5, Orai1, ENSMUSG00000106555, Psmd9, Gm43661, Abcb9, Arl6ip4, Pitpnm2, Sbno1, ENSMUSG00000099144, Gm37415, Rilpl1, Gm43034,
Ccdc92, Ncor2, Gm32585, Zfp11, Ncf1, ENSMUSG00000106913, Rhbdd2, Rasa4, ENSMUSG00000088188, Alkbh4, ENSMUSG00000092402, Col26a1, Fis1, Plod3, Znhit1, Vgf, Trim56, Ufsp1, Mir8116, Srrt, Slc12a9, ENSMUSG00000106476, ENSMUSG00000029720, Fbxo24, Lrch4,
Fam20c, Micall2, Ints1, Grifin, Amz1, Card11, Sdk1, Ap5z1, Slc29a4, Tnrc18, Daglb, Fam220a, Smim10l3, Usp42, ENSMUSG00000097287, Aimp2, ENSMUSG00000079109, Bri3, Gm15708, Baiap2l1, Dmrt1i, Arpc1a, Zkscan14, Gm8458, Mtif3,
ENSMUSG00000106899, Gm15409, ENSMUSG00000108207, ENSMUSG00000107271, Bet1, Sgce, Peg10, Pon3, Slc25a13, Sdhaf3, Gm26774, Mios, Ica1, Nxph1, Phf14, Samtor, Gpr85, Capza2, Wnt2, Lsm8, ENSMUSG00000106874, Kcnd2, Asb15, Gcc1, Arf5,
Lrrc4, Mir129-1, Prrt4, Tspan33, Smkr-ps, Tmem209, Ssmem1, Cep41, ENSMUSG00000099073, Gm44296, Klf14, 2210408F21Rik, Akr1b10, Tmem140, Cyren, Nup205, D630045J12Rik, Ift56, Slc37a3, Dennd2a, Ssbp1, Gm4744, Trbv23, ENSMUSG00000103042, Ephb6,
Epha1, Tcaf1, Gm44731, Zfp282, Zfp862-ps, Repin1, Gm44965, Gm28053, Gimap1, Gimap3, Igf2bp3, Snx10, Hoxa7, ENSMUSG00000102373, Hoxa13, ENSMUSG00000098484, Evx1, Evx1os, Gm44445, Gm16499, Chn2, 9130019P16Rik, Fkbp14, Adcyap1r1, Abcg2,
Ccser1, ENSMUSG00000097924, Ndnf, Igkv17-127, Igkv9-124, Igkv9-123, Igkv11-114, Igkv19-93, Igkv12-46, Igkv12-44, Igkv8-34, Igkv6-32, ENSMUSG00000079230, Gm42720, Polr1a, Ptcd3, Rnf181, Capg, Dnah6, Gm32591, Tlx2, Pcgf1, Lbx2, ENSMUSG00000079511, Ccdc142,
Wbp1, 1700003E16Rik, Wdr54, Clec4f, Vax2, ENSMUSG00000098848, Cyp26b1, ENSMUSG00000088849, Gm43955, Gm43588, Nat8f4, Tgfa, ENSMUSG00000101655, Gm28720, Mxd1, Nfu1, Prokr1, Efcc1, Gm44210, Gp9, Eefsec, ENSMUSG00000107561, Kbtbd12, Mgll, ENSMUSG00000097730,
Gm43999, Podxl2, ENSMUSG00000087799, Zxdc, Klf15, Gm44123, Tmem43, Chchd4, Gm45217, Adamts9, Suclg2, Gm44065, Eogt, Frmd4b, Gm20696, Eif4e3, Gpr27, Ppp4r2, Lmcd1, Cav3, Oxtr, Gm15083, Pparg, Tmem40, Cand2,
Rpl32, Csgalnact2, Ankrd26, Cacna1c, Wnt5b, Tmem121b, Bid, Aicda, Nanog, Clec4a1, Vmn2r26, Eno2, Tpi1, Ptms, Pianp, Tapbpl, Tnfrsf1a, Tead4, Nrip2, Gm15862, A2ml1, Olr1, Mir680-1, Klra5, Klra1,
Magohb, Gm44958, Gm18688, 4933406J09Rik, Bcl2l14, Dusp16, Gprc5a, Gm34391, Wbp11, BC049715, ENSMUSG00000107802, Gm15687, Gm15763, Tmtc1, Ipo8, 2610017A05Rik, Mir935, Ndufa3, Leng1, Gm15929, Gm24537, Isoc2b, Zfp628, U2af2, Gm45133,
Rasl2-9, ENSMUSG00000075906, Zfp787, Gm45841, Gm36371, Zfp444, Zfp583, Peg3, Usp29, ENSMUSG00000098657, Zfp773, Zik1, Zfp551, Zscan18, Rnf225, Nop53, ENSMUSG00000093249, Slc8a2, Ccdc9, Bbc3, Sae1, Gm45508, Slc1a5, Strn4, Fkrp,
Mypop, Meiosin, Vasp, Klc3, A930016O22Rik, Clasrp, Cblc, Bcl3, Gm44659, Pvr, ENSMUSG00000090075, Zfp93, Tescl, Gm53033, Gm44970, Rabac1, Cic, Megf8, Itpkc, Shkbp1, Hipk4, Zfp607b, Zfp59, Zfp974, Zfp850,
Psmc4, Supt5, Rps16, ENSMUSG00000077711, Lrfn1, Fbxo17, Ech1, Gm10648, ENSMUSG00000109307, Ryr1, Ggn, Kcnk6, Zfp420, Gm26810, Lin37, Hpn, Scn1b, ENSMUSG00000104113, Gm28614, Wtip, Uba2, Kctd15, Dpy19l3, ENSMUSG00000108334, Gm33989,
A230077H06Rik, AI987944, Gm17102, Zfp975, Etfb, Etfbl, Napsa, Vrk3, Rras, Rps11, Pth2, Dkkl1, Slc6a21, Trpm4, Ftl1, ENSMUSG00000110350, Bax, Izumo1, Mamstr, Nomo1, Myod1, Spty2d1, Gm32031, Cyfip1, Herc2,
Gm34121, Gm18453, Tjp1, Lysmd4, 1700112J16Rik, Arrdc4, Gm44738, St8sia2, Klhl25, Det1, ENSMUSG00000108791, Isg20, Gm44951, Ngrn, Gm15880, Nmb, Gm44967, Pde8a, ENSMUSG00000109401, Ap3b2, 2900076A07Rik, Gm18806, Mex3b, Tlnrd1, Cemip,
Tmem135, Gm44995, Gm44860, Pcf11, Nars2, C230038L03Rik, Rsf1, Aamdc, Clns1a, Rsf1os2, Pak1, Capn5, Tsku, Lrrc32, Emsy, Gdpd5, Xrra1, Spcs2, Chrdl2, Coa4, Plekhb1, Gm44545, P2ry6, P2ry2, ENSMUSG00000109171,
ENSMUSG00000110301, Gm45399, Trim12c, Trim30a, Trim3, Eif3f, Ric3, Zfp143, ENSMUSG00000073867, Sbf2, Galnt18, Tead1, ENSMUSG00000085945, Bmal1, Spon1, Calcb, Snord14a, Tmc7, Gprc5b, ENSMUSG00000109404, Uqcrc2, Gm45112, Mosmo, ENSMUSG00000097343, Sdr42e2,
Mettl9, ENSMUSG00000053358, Hs3st2, ENSMUSG00000108351, Nsmce1, Nfatc2ip, Gm45141, Sh2b1, Cln3, Gm57854, Mvp, Prrt2, AI467606, Mylpf, Itgal, Zfp747, Zfp689, B130055M24Rik, 1700008J07Rik, Zfp629, Fbxl19, Orai3, Kat8, Trim72, ENSMUSG00000108437,
ENSMUSG00000108381, Gm44674, Wdr11, Htra1, Pstk, Lhpp, Ebf3, Gm45686, B4galnt4, Mir210, Phrf1, Tmem80, Deaf1, Eps8l2, Gatd1, Pidd1, Mob2, Dusp8, ENSMUSG00000109958, Tspan32os, Cdkn1c, Tnfrsf22, Mrgpre, Cttn, Gm14376,
Fgf3, Arhgef18, Camsap3, Fcor, Gm39121, ENSMUSG00000089956, Gm36956, Shcbp1, Abhd13, ENSMUSG00000109432, 9530052E02Rik, ENSMUSG00000085573, Tubgcp3, 4931415C17Rik, Atp11a, Lamp1, Grtp1, ENSMUSG00000099338, Tfdp1, Upf3a, Mcph1, Xkr5, Gm10060, Gm21769, 2610005L07Rik,
Nek3, Slc25a15, 1810012K16Rik, Gm45555, Ank1, Htra4, Hgsnat, Ppp2cb, Saraf, Gm29243, Mfhas1, Prag1, Sgcz, ENSMUSG00000110236, Tusc3, Vps37a, Cnot7, Cyp4v3, Stox2, Spata4, ENSMUSG00000089708, Hmgb2, Hpf1, Nek1, Sh3rf1,
1700001D01Rik, Palld, Tma16, Naf1, Psd3, Sh2d4a, Ints10, Lzts1, Zfp781a, Zfp964, Zfp866, Gm20422, Yjefn3, Borcs8, Rfxank, Comp, Ssbp4, Gm45546, Gm3336, Rab3a, Kcnn1, ENSMUSG00000020887, Slc5a5, Ano8, ENSMUSG00000088460,
Hmgn2-ps, Eps15l1, Gm45779, ENSMUSG00000110532, Rasd2, Nr3c2, Smad1, ENSMUSG00000094615, Tbc1d9, ENSMUSG00000074228, Ndufb7, Pkn1, Mir1668, Misp3, Mir1199, Gm26887, Lyl1, ENSMUSG00000118643, Best2, Get3, Gm24490, Cnep1r1, Chd9, Gm45640, Gm2875,
ENSMUSG00000110371, Irx3, ENSMUSG00000046413, Gnao1, Gm30606, Mt2, Gm45774, Mt1, Nup93, Ccdc102a, ENSMUSG00000070111, Gm45757, Ndrg4, 4930513N10Rik, Cmtm3, Dync1li2, ENSMUSG00000110630, Ciao2b, Tradd, Fbxl8, Edc4, Pskh1, Slc12a4, Dpep2, Utp4,
Chtf8, Derpc, Pdf, Nfat5, Wwp2, Gm38318, ENSMUSG00000110528, Atxn1l, St3gal2, Mir3473d, Fa2h, Tmem170, Mon1b, Plcg2, Hsd17b2, Osgin1, Cotl1, Usp10, ENSMUSG00000092329, A330074K22Rik, Clmb, ENSMUSG00000104484, Rnf166, Ctu2, Aprt,
Cbfa2t3, Acsf3, Gm39271, Def8, Nup133, Gm45890, Abcb10, Gm24459, 2310022B05Rik, Trim67, Gm16237, Slc35f3, Tarbp1, Gm26759, Msantd4, Mmp13, Gm16833, ENSMUSG00000111212, Gm17571, Amotl1, Fut4, Bkgd, Taf1d, S1pr2, Gm26592,
Fdx2, Gm49373, Dnm2, Rab3d, Swsap1, Epor, Acp5, Zfp599, Gm39307, Anln, Rp9, Tbx20, Herpud2, Gm29642, ENSMUSG00000111240, Acad8, Thyn1, Vps26b, Ncapd3, Ets1, ENSMUSG00000066771, Msantd2, Or8g2b, Ubash3b, ENSMUSG00000086360,
Arhgef12, Hinfp, Vps11, Cenatac, Gm47232, Gm3953, Il10ra, Fxyd6, Gm31816, Mir34b, Mir34c, Pou2af1, Elmod1, Dmxl2, Hykk, Ube2q2, Rcn2, Lingo1, Snx33, Commd4, Ppcdc, Cox5a, Pml, Neo1, Pkm,
Uaca, Gm5122, ENSMUSG00000111232, Anp32a, Cln6, Skor1, 2300009A05Rik, Gm16759, Hacd3, Dpp8, Gm16218, Mtfmt, Plekho2, Oaz2, Zfp609, Herc1, Aph1c, Gm17098, B230323A14Rik, ENSMUSG00000111043, Ccnb2, Pygo1, Gm44503, Dnaaf4, Gm16551,
Arpp19, Hmgcll1, Gm26903, Fbxo9, Cilk1, Mto1, Gm17324, Eef1a1, Htr1b, D430036J16Rik, Hmgn3, Gm29054, Ttk, Bckdhb, Gm36278, Gm37941, 9430037G07Rik, Mir6386, Gm24200, ENSMUSG00000110827, Trpc1, Pls1, Dbr1, Ryk, Cdv3,
Acp3, Mrpl3, Atp2c1, Wdr82, Ppm1m, Abhd14b, Abhd14a, Gm28959, Gpr62, Gm28111, Gm37612, Mapkapk3, Cish, Gm17040, Hemk1, Hyal2, Gm9917, Gm37974, Cdhr4, 4921523L03Rik, Klhdc8b, Qars1, Wdr6, P4htm, Ip6k2,
Celsr3, ENSMUSG00000025646, Ccdc51, Tma7, Map4, Nradd, Prss43, Rp31-ps19, Mlh1, Epm2aip1, ENSMUSG00000089718, Bcl2a1c, Rbms3, Itga9, Gm2415, Gm16295, Plcd1, Xirp1, Rpsa, 5830454E08Rik, ENSMUSG00000111533, Lyzl4, Higd1a, ENSMUSG00000111079, Abhd5,
Zfp445, ENSMUSG00000110834, Plp2, Gripap1, Timm17b, Hdac6, Wdr13, Porcn, Rpgr, Bcor, 5730405O15Rik, Ddx3x, Gpr34, ENSMUSG00000070258, Ndufb11, Rbm10, Uba1, Cfp, Elk1, Pgrmc1, Slc25a5, Steep1, Ube2a, Septin6, Sowahd,
Rpl39, Ndufa1, Rnf113a1, Rhox11, Cul4b, Mcts1, Gm26437, ENSMUSG00000083665, Xiap, Smarca1, ENSMUSG00000081180, Bcorl1, Aifm1, Enox2, Firre, ENSMUSG00000086173, Hprt1, Plac1, Pabir2, Tmem185a, Mtm1, Hmgb3, Cetn2, Nsdhl, F8a,
Pdzd4, L1cam, Renbp, Irak1, Mir718, Mir5132, Mir7091, Fam50a, Plxna3, ENSMUSG00000015290, F8, Fundc2, Vbp1, Gm5757, Nr0b1, Pdk3, Maged1, Gspt2, Arhgef9, Zc4h2, Ophn1, Stard8, Il2rg, ENSMUSG00000092463, Rtl5,
ENSMUSG00000098262, Ftx, ENSMUSG00000099126, Uprt, Zdhhc15, Fgf16, Gm14835, 2810403D21Rik, Satl1, Nap1l3, Pcdh19, Cenpi, Gla, Hnrnph2, ENSMUSG00000102207, Gprasp1, Armcx5, Bhlhb9, Zcchc18, Fam199x, Mid2, Acsl4, Ammecr1, Pak3, Alg13,
Amot, Vcf2, Apex2, Fgd1, Gm6451, Phf8, Iqsec2, Kantr, Mageh1, 9530051G07Rik, Klf8, ENSMUSG00000083823, ENSMUSG00000082002, Rps6ka3, Eif1ax, Gm15202, Ctps2, Ap1s2, Gemin8, ENSMUSG00000086695, Sox17, Gm37587, Pcmtd1, Gm38372, Sntg1,
Snord87, Gm37162, Gm7593, Msc, ENSMUSG00000054493, Kcnb2, Eloc, D030040B21Rik, Tmem70, Gm20587, Paqr8, 6720483E21Rik, ENSMUSG00000102766, B3gat2, Fam135a, Gm37580, Gm37999, ENSMUSG00000101612, Fam178b, Cnga3, Gm37135, ENSMUSG00000102650, Lyg1, Npas2, Creg2,
ENSMUSG00000097083, Gm16894, Gm17970, Slc9a2, Gm23126, Gm26352, Lrtm3, Mettl21e, 9330175M20Rik, Gm31812, Gm5975, Rps27a-ps1, Mob4, ENSMUSG00000087022, BC055402, Ndufb3, Hycc2, Fzd7, Nbeal1, Pard3b, Klf7, Gm28981, Unc80, Lancl1, Erbb4,
Gm16076, Ikzf2, Fn1, Apol7d, Marchf4, Rpl37a, Gpbar1, Gm37503, Ctdsp1, Cyp27a1, Mir375, Obsl1, Pax3, Col4a4, Col4a3, Krtap28-13, Trip12, Fbxo36, Slc16a14, Sp110, Gm16094, A630001G21Rik, Mir8096, ENSMUSG00000094834, 2810459M11Rik,
B3gnt7, Gm28626, Nucleolin, ENSMUSG00000073627, Gm37447, Ecel1, Ngef, Neu2, Inpp5d, Gm19582, Ugt1a6a, ENSMUSG00000100908, 1700067G17Rik, C030007H22Rik, LOC102637806, Gm28199, Ramp1, Ilkap, Twist2, Mir149, Mir6901, Farp2, Gm7891, ENSMUSG00000103973, Relch,
Pign, Inhbb, Cfap221, Marco, Nckap5, Gm37772, Gm37510, Rab3gap1, Cxcr4, Thsd7b, Gm29427, ENSMUSG00000086706, Fcmr, Rab7b, Cdk18, Gm29629, Lemd1, Blacat1, ENSMUSG00000101549, Etnk2, Ppfia4, Ppp1r12b, Lgr6, ENSMUSG00000097988, Nav1,
Pkp1, Gm4258, Gm28556, Atp6v1g3, Gm25663, Gm38187, Brinp3, Hmcn1, Niban1, 1700025G04Rik, Gm38238, Gm38009, Gm29529, C230024C17Rik, Gm5532, Fam163a, Gm38113, Nphs2, ENSMUSG00000102961, Tnfsf4, Dnm3, ENSMUSG00000066752, Gorab, Gm29500, Gm16588,
Ccdc181, Atp1b1, ENSMUSG00000102389, Gm20743, Xcl1, 1700029M03Rik, Tbx19, ENSMUSG00000103242, ENSMUSG00000088618, ENSMUSG00000091393, Dusp12, Gm26620, Fcrla, Gm37030, Fcgr2b, Fcer1g, Ndufs2, Arhgap30, F11r, Cd48, ENSMUSG00000103083, Gm37010, Ncstn, Copa, ENSMUSG00000104351,
Cfap45, Ackr1, Ifi209, Gm37706, Zbtb18, Desi2, Hnrnpu, ENSMUSG00000096474, ENSMUSG00000103636, Stum, ENSMUSG00000103979, Cnih3, Susd4, Gm38108, Iars2, Gm37785, Bpnt1, Gm37272, Gm38155, Gm37896, Ptpn14, Gm23153, ENSMUSG00000106474, Rps6kc1, Gm31373,
ENSMUSG00000103964, Batf3, D730003I15Rik, Gm37074, Nek2, Gm38037, Rd3, 4930503O07Rik, Plxna2, Cd34, Gm30674, H60c, Ppp1r14c, Sash1, Gm48743, B230208H11Rik, Plagl1, ENSMUSG00000098635, Ltv1, Gm48843, Txlnb, Arfgef3, Gm32926, Il20ra, Slc35d3,
Mtfr2, ENSMUSG00000092051, ENSMUSG00000111227, ENSMUSG00000044268, Gm10825, Taar4, Ccn2, Gm17917, Rspo3, Gm48159, Rsph4a, Gm38231, Lama4, Mfsd4b2, Foxo3, Gm48671, 9030612E09Rik, Gm47927, Gm35154, Gpx4-ps2, Gm48786, Smpdl3a, LOC100504180, Duxf4, Edar,
Micu1, Cdh23, Adamts14, Prf1, Gm48074, Fam241b, Kifbp, ENSMUSG00000105203, Ddx50, Gm26479, Reep3, Gm26359, ENSMUSG00000112558, Tmem26, Bicc1, Rsph14, Lrrc75b, Susd2, Ddt, Gstt3, Gm20441, Gm867, Pcnt, ENSMUSG00000112721, Aire,
ENSMUSG00000112433, Gm37514, 2610008E11Rik, Spmap2, ENSMUSG00000095615, Midn, Gm15122, Onecut3, ENSMUSG00000104429, Rexo1, Gm49322, Ap3d1, Lingo3, Gng7, Slc39a3, Pias4, Tektip1, Smim44, Gm16104, Ncln, BC025920, Sirt6, Tdg, Hcfc2, Gm38560,
Gm4799, Gm47170, Aldh1l2, ENSMUSG00000111487, Ckap4, Abtb3, ENSMUSG00000112326, Ascl4, Timp3, Syn3, Gm5174, Gm48307, Utp20, Anks1b, Gm47591, Gm47084, Elk3, Gm17745, Mir7688, Snrpf, 4933408J17Rik, ENSMUSG00000087798, Tmcc3, 5730420D15Rik, Gm33377,
Gm47719, Gm47718, Gm33543, ENSMUSG00000094523, Kitl, ENSMUSG00000111968, Nap1l1, ENSMUSG00000112430, Trhde, ENSMUSG00000084865, Ptprr, Ptprb, Kcnmb4, Kcnmb4os2, Gm26579, Yeats4, Gm48772, Lyz2, Saxo6, Ifngas1, Grip1, Gm38289, ENSMUSG00000112871, Tbc1d30, ENSMUSG00000111926,
Mir6412, ENSMUSG00000112417, Slc16a7, Gm47862, Lrig3, ENSMUSG00000112208, Gm30539, Marchf9, Slc26a10, Dtx3, F420014N23Rik, Arhgap9, Lrp1, Prim1, Zc3h10, Pmel, Tmem198b, Itga7, Pisd-ps1, ENSMUSG00000087111, Eif4enif1, Pik3ip1, Gm12592, ENSMUSG00000088519, Smtn,
Tcn2, ENSMUSG00000084170, Tbc1d10a, Gm11959, Cabp7, Ap1b1, Camk2b, Gm22123, Nacad, Ramp3, Gm11992, Sun3, Gm11998, ENSMUSG00000064831, Plek, Cnrip1, Meis1, ENSMUSG00000085035, Vps54, Gm20456, B3gnt2, ENSMUSG00000092626, Zrsr1, Commd1, Commd1b,
Xpo1, ENSMUSG00000086439, Ccdc85a, Eml6, Stc2, Gm12107, Il9r, Sh3pxd2b, Fbll1, Wwc1, Ccng1, Adra1b, ENSMUSG00000086686, Sft2d1rt, Nipal4, Trim7, Tgtp2, Flt4, Mapk9, Rufy1, Grm6, Zfp354b, Jade2, ENSMUSG00000108218, 9530068E07Rik,
Gm11186, ENSMUSG00000049427, Gm17334, Pdlim4, P4ha2, Hint1, Anxa6, Slc36a1os, Glra1, Faxdc2, Gm12247, Irgm2, Zfp692, 1810065E05Rik, Or2w3b, Or5af1, Iba57, Gjc2, Wnt9a, Nlrp3, Gm12265, Flii, Natd1, Tnfrsf13b, Gm45605,
Gm12949, ENSMUSG00000085748, Snord49b, Snord49a, 2410006H16Rik, Lrrc75a, Mmgt2, Zfp287, Gas7, C78197, Pik3r5, Ndel1, Rpl26, Arhgef15, ENSMUSG00000072809, Wrap53, Trp53, Gm12309, Acap1, Gps2, Eif5a, Dvl2, Gm21988, Rnasek, Pelp1,
Arrb2, Med11, 4930544D05Rik, Gp1ba, Gm12320, Pitpnm3, Slc13a5, ENSMUSG00000086951, P2rx5, Ctns, Shpk, Pafah1b1, Dph1, Rtn4rl1, Mir22, Tlcd2, Doc2b, ENSMUSG00000087059, Taok1, Supt6, Sdf2, Ift20, Tnfaip1, Nos2, Utp6,
Tefm, Rhbdl3, Gm11417, Gm11418, Asic2, ENSMUSG00000084996, Ccl2, Ccl7, Ccl12, ENSMUSG00000081828, Rad51d, ENSMUSG00000064856, AA465934, Ccl6, ENSMUSG00000085235, Lhx1os, Mrm1, Znhit3, Ppm1d, ENSMUSG00000087779, Ints2, Mir21a, Ppm1e, ENSMUSG00000096205, Rnf43,
Mir142b, Mir142, Tom1l1, Spata20, Acsf2, Ppp1r9b, Itga3, Abi3, Gngt2, B4galnt2, Atp5mc1, Hoxb6, Hoxb3, Skap1, ENSMUSG00000075586, Cbx1, Scrn2, Mrpl10, Lrrc46, Socs7, Spmap1, Arl5c, Mir5119, Ikzf3, Gm22059,
Thra, Nr1d1, Krtap2-4, Krtap9-5, Cnp, ENSMUSG00000089049, Wnk4, Coa3, Cntd1, Rundc1, Gm27029, Ptges3l, Tmem106a, ENSMUSG00000064702, ENSMUSG00000065251, ENSMUSG00000065944, Tmem101, Grn, Fzd2, C1ql1, Plcd3, Acbd4, Arhgap27os3, ENSMUSG00000085733, Wnt9b,
ENSMUSG00000106014, LOC115487808, Tanc2, Cyb561, Gm9910, Icam2, Snord104, Gm22711, ENSMUSG00000105884, Pitpnc1, Helz, ENSMUSG00000059706, ENSMUSG00000086078, Cep112, Rgs9, Abca6, Sox9, Gm11693, Cd300e, Rab37, Hid1, Mrpl58, Trim80, Erln, Unc13d,
Galr2, Rnf157, Mgat5b, Gm16045, Gm11729, Dnah17, Rbfox3, Gaa, Rptor, ENSMUSG00000085501, 0610009L18Rik, Actg1, Nploc4, Pde6g, ENSMUSG00000053613, Notum, Rac3, Slc16a3, Rab40b, Tbcd, Dnajc27, Adcy3, Wdcp, Rhob, Gm47391,
ENSMUSG00000097627, Ddx1, Mir6387, ENSMUSG00000113930, Gm36372, Gm48398, ENSMUSG00000069755, 3110053B16Rik, Iah1, Gm19196, Grhl1, Mboat2, 2900060N12Rik, Sox11, Eipr1, Lamb1, Dus4l, Cog5, Gm33308, ENSMUSG00000112171, Gm19056, Gm18622, Gm24922, Gm47506, Twist1,
ENSMUSG00000114141, Lsmem1, Gm17056, ENSMUSG00000114166, ENSMUSG00000113420, Gm33340, Foxg1, Ap4s1, ENSMUSG00000112746, 1700031P21Rik, Npas3, Baz1a, Gm20403, Srp54c, Gm2446, Gm47869, Dnaaf2, Pole2, Gm47545, Gm3086, ENSMUSG00000113898, Pygl, Gm48747, Gm46355, Dact1,
Dhrs7, Gm26709, Six4, Syt16, ENSMUSG00000112784, Plekhg3, Mir5135, Rdh12, Gm5654, Actn1, Gm47766, Ccdc177, Acot5, Zfp410, Gm47484, Abcd4, Gm17193, Gm38355, Eif2b2, Tmed10, Gm47819, ENSMUSG00000075973, ENSMUSG00000106297, Gm47901, Gm26531,
ENSMUSG00000080443, ENSMUSG00000086689, Ston2, ENSMUSG00000114132, Efcab11, Kcnk13, ENSMUSG00000097160, Fbln5, Slc24a4, Gm16339, Gm25203, Btbd7, Gm45777, Serpina3g, Gsc, ENSMUSG00000114826, Gm47650, ENSMUSG00000088789, Gm47672, D430019H16Rik, ENSMUSG00000113535, Ak7, Hhipl1, Eml1, ENSMUSG00000112971,
Mir345, Dlk1, Mir673, Mir127, Mir410, Mir369, Mir412, Mir541, ENSMUSG00000093089, Mir409, ENSMUSG00000112940, Dio3, Tecpr2, Cinp, Gm48405, Traf3, Amn, ENSMUSG00000097381, Ppp1r13b, 5033406O09Rik, Tmem179, Inf2, Gpr132, Gm47474, Tex22,
Tmem121, Ighd3-2, ENSMUSG00000103033, ENSMUSG00000094533, Ighv14-2, Ighv11-2, ENSMUSG00000103939, Ighv8-1, ENSMUSG00000076680, ENSMUSG00000102524, ENSMUSG00000105438, Ighv10-2, ENSMUSG00000102502, Ighv1-12, ENSMUSG00000103395, ENSMUSG00000102535, Ighv1-47, Ighv8-3, Ighv8-7, ENSMUSG00000102295, Ighv8-9, Ighv1-63, ENSMUSG00000095170, Ighv1-67, ENSMUSG00000076731,
Gm44782, ENSMUSG00000106599, ENSMUSG00000091087, ENSMUSG00000105123, ENSMUSG00000094075, ENSMUSG00000094689, ENSMUSG00000096150, Zfp386, Vipr2, Dnah11, Itgb8, 2810429I04Rik, Gm48838, Calml3, ENSMUSG00000088442, Gm48888, Zmynd11, Mtr, Gpr137b-ps, Tbce, Psma2, Mrpl32, Trgj1, Gm18131, Pgbd1,
ENSMUSG00000085788, Or2w6, H2ac13, H2bc13, ENSMUSG00000105014, H2ac14-ps, ENSMUSG00000105238, H2bc14, H4c18, ENSMUSG00000106440, Prss16, Gm11290, H2bc12, H2ac12, ENSMUSG00000104608, H2bc11, H2ac11, ENSMUSG00000105433, C230035I16Rik, H3c8, H3c7, H2bc9, H2bc8, H2ac8, ENSMUSG00000104771,
H2bc6, ENSMUSG00000080741, H2ac4, Slc17a4, ENSMUSG00000092093, Sox4, Mboat1, Wrnip1, Serpinb1a, Gm47065, Tubb2b, Pxdc1, Fam50b, Gm48706, Gm29458, ENSMUSG00000114732, Gm47994, Tfap2a, Gm47067, Mak, ENSMUSG00000114247, Gm26877, Nol7, Gm33195, Gm5083,
Gm34084, Atxn1, Rbm24, Gm24620, Rnf144b, Gm23482, ENSMUSG00000091383, ENSMUSG00000106200, ENSMUSG00000113426, S1pr3, Gm32834, Gm48190, 4921525O09Rik, Gm48432, Gm47246, Gas1, Gm48488, Dapk1, Ctla2b, Gm49392, Gm49393, Gm3325, ENSMUSG00000113081, Fbp1, Gm48812,
Gm47602, ENSMUSG00000089854, Slc35d2, Gm4811, Uqcrb, Ramacl, Zfp455, Gm17039, Gm28044, Zfp953, Zfp429, Zfp459, Ube2ql1, Med10, Adamts16, Irx4, Slc6a3, Exoc3, ENSMUSG00000090004, Gm47469, Erap1, ENSMUSG00000077337, Ell2, ENSMUSG00000114125, ENSMUSG00000081816,
Rhobtb3, Gpr150, Gm31219, Nr2f1, ENSMUSG00000114522, ENSMUSG00000050334, Gm55122, Ankrd34b, Thbs4, Tent2, Mir5624, F2rl1, Sv2c, Poc5, Fam169a, ENSMUSG00000097828, Map1b, Gm26559, Kdg4, Gm47008, Gm25631, Elovl7, ENSMUSG00000109853, ENSMUSG00000114307, Gm38397,
ENSMUSG00000085204, Gm48879, Mcidas, Mir449c, Cdc20b, Gm47479, Ndufs4, Itga1, Gm49395, Tcstv4, Dnase1l3, Abhd6, Pxk, Gm22053, Ptprg, Cdhr18, ENSMUSG00000114789, Gm2237, D14Ertd670e, Camk2g, Gm30108, Lrmda, Kcnma1, 4930519K11Rik, Gm47907,
4930572O13Rik, ENSMUSG00000114288, Gm26660, ENSMUSG00000114922, Il17rd, Gm18760, Cacna1d, Dcp1a, Itih1, ENSMUSG00000057606, Ogdhl, Gm49202, Bmpr1a, A930038B10Rik, Grid1, Prxl2a, Dydc1, Gm18216, Ptger2, Gm49364, Gm17173, Styx, Fermt2, Gm15222, Gm48949
